microRNA set: ZNF660
Species: Homo sapiens
Database: miEAA, miRTarBase mature

microRNAs (15):
hsa-miR-145-5p, hsa-miR-3180-5p, hsa-miR-3190-5p, hsa-miR-335-5p, hsa-miR-3675-3p, hsa-miR-3926, hsa-miR-4448, hsa-miR-454-5p, hsa-miR-5195-3p, hsa-miR-539-5p, hsa-miR-548s, hsa-miR-652-5p, hsa-miR-6736-3p, hsa-miR-6787-3p, hsa-miR-7109-3p
